Phenotype: body vacuole
Species: Caenorhabditis elegans
Database: WormBase phenotype annotations
Description: Vacuoles accumulate in the body. A vacuole is a closed structure, found only in eukaryotic cells, that is completely surrounded by unit membrane and contains liquid material.
Identifier: WBPhenotype:0001395
Parent terms: is a body morphology variant; is a abnormal accumulation of vacuoles

Genes whose perturbation gives this phenotype (58):
- ptr-2 (SSD domain-containing protein): (RNAi) WBPaper00026841
- ptr-3 (SSD domain-containing protein): (RNAi) WBPaper00026841
- ptr-18 (Patched-related protein 18): (RNAi) WBPaper00026841
- grd-10 (Ground-like domain-containing protein): (RNAi) WBPaper00026841
- tni-3 (Troponin I 3): (RNAi) WBPaper00025009
- grd-4 (Ground-like domain-containing protein): (RNAi) WBPaper00026841
- ptr-13 (SSD domain-containing protein): (RNAi) WBPaper00026841
- ptr-21 (SSD domain-containing protein): (RNAi) WBPaper00026841
- F02D8.1 (uncharacterized protein): (RNAi) WBPaper00026841
- wrt-10 (WaRThog (hedgehog-like family)): (RNAi) WBPaper00026841
- ptc-3 (Protein patched homolog 3): (RNAi) WBPaper00026841
- grd-12 (Ground-like domain-containing protein): (RNAi) WBPaper00026841
- wrt-1 (Warthog protein 1 N-product): (RNAi) WBPaper00026841
- grd-13 (GRounDhog (hedgehog-like family)): (RNAi) WBPaper00026841
- grd-7 (Ground-like domain-containing protein): (RNAi) WBPaper00026841
- K12H4.t1 (tRNA-Pro): (RNAi) WBPaper00041965
- ptr-4 (SSD domain-containing protein): (RNAi) WBPaper00026841
- grd-14 (GRounDhog (hedgehog-like family)): (RNAi) WBPaper00026841
- nhx-3 (putative Na(+)/H(+) antiporter nhx-3): (allele) WB:WBVar00249880
- wrt-3 (Warthog protein 3): (RNAi) WBPaper00026841
- qua-1 (Protein qua-1): (RNAi) WBPaper00026841
- ptr-6 (SSD domain-containing protein): (RNAi) WBPaper00026841
- ptr-1 (SSD domain-containing protein): (RNAi) WBPaper00026841
- hgrs-1 (Hepatocyte growth factor-regulated tyrosine kinase substrate): (allele) WBPaper00026641
- vacl-14 (Protein VAC14 homolog): (allele) WBPaper00046969
- ptr-8 (SSD domain-containing protein): (RNAi) WBPaper00026841
- ptr-16 (SSD domain-containing protein): (RNAi) WBPaper00026841
- mlt-10 (Molting protein mlt-10): (allele) WBPaper00036066
- cdr-6 (CaDmium Responsive): (RNAi) WBPaper00031378
- F46H5.11 (Nucleotide-diphospho-sugar transferase domain-containing protein): (RNAi) WBPaper00026841
- grd-3 (Ground-like domain-containing protein): (RNAi) WBPaper00026841
- ptr-23 (SSD domain-containing protein): (RNAi) WBPaper00026841
- tni-1 (Troponin I 1): (RNAi) WBPaper00025009
- wrt-4 (Warthog protein 4 N-product): (RNAi) WBPaper00026841
- ptc-1 (Protein patched homolog 1;SSD domain-containing protein): (RNAi) WBPaper00026841
- ptr-14 (SSD domain-containing protein): (RNAi) WBPaper00026841
- nhr-60 (Nuclear hormone receptor family member nhr-60): (RNAi) WBPaper00030774
- ptr-12 (SSD domain-containing protein): (RNAi) WBPaper00026841
- scbp-2 (Ribosomal protein eL8/eL30/eS12/Gadd45 domain-containing protein): (allele) WBPaper00046969
- dlg-1 (Disks large homolog 1): (RNAi) WBPaper00005969
- wrt-7 (Warthog protein 1): (RNAi) WBPaper00026841
- cdr-4 (CaDmium Responsive): (RNAi) WBPaper00031378
- ptr-22 (SSD domain-containing protein): (RNAi) WBPaper00026841
- wrt-6 (Warthog protein 6 N-product): (RNAi) WBPaper00026841
- C42D8.13 (ncRNA): (allele) WBPaper00037623
- apl-1 (Amyloid-beta-like protein): (allele) WBPaper00029072; (allele) WBPaper00037623; (allele) WBPaper00046969
- wrt-5 (Warthog protein 5): (RNAi) WBPaper00026841
- vha-8 (V-type proton ATPase subunit E): (allele) WBPaper00027625
- unc-27 (Troponin I 2): (RNAi) WBPaper00025009
- ptr-20 (SSD domain-containing protein): (RNAi) WBPaper00026841
- wrt-2 (WaRThog (hedgehog-like family)): (RNAi) WBPaper00026841
- ptr-11 (SSD domain-containing protein): (RNAi) WBPaper00026841
- hog-1 (HintN domain-containing protein): (RNAi) WBPaper00026841
- ptr-5 (SSD domain-containing protein): (RNAi) WBPaper00026841
- pros-1 (Homeobox protein prospero homolog 1): (RNAi) WBPaper00041965
- grd-8 (Ground-like domain-containing protein): (RNAi) WBPaper00026841
- grd-5 (Ground-like domain-containing protein): (RNAi) WBPaper00026841
- ptr-10 (SSD domain-containing protein): (RNAi) WBPaper00026841
